# gapdhs

Organism: Homo sapiens
Source: Harmonizome dataset GeneRIF Biological Term Annotations
Set type: biological term
Association: gene-biological term associations from literature-supported statements describing functions of genes
Measurement: association by literature curation

glyceraldehyde-3-phosphate dehydrogenase, spermatogenic. This gene encodes a protein belonging to the glyceraldehyde-3-phosphate dehydrogenase family of enzymes that play an important role in carbohydrate metabolism. Like its somatic cell counterpart, this sperm-specific enzyme functions in a nicotinamide adenine dinucleotide-dependent manner to remove hydrogen and add phosphate to glyceraldehyde 3-phosphate to form 1,3-diphosphoglycerate. During spermiogenesis, this enzyme may play an important role in regulating the switch between different energy-producing pathways, and it is required for sperm motility and male fertility. [provided by RefSeq, Jul 2008] (NCBI Entrez Gene Database, 26330)

Genes (6):
ACR, C1QA, GAPDH, GAPDHS, MND1, SPATA22
